Organism: Homo sapiens
Source: miEAA, NPInter mature

microRNAs (4):
hsa-miR-10a-3p, hsa-miR-10b-3p, hsa-miR-147b-3p, hsa-miR-346

microRNA set: SNAP47-AS1
